Organism: Mus musculus (genes given as human orthologs)
Source: Harmonizome dataset Allen Brain Atlas Adult Mouse Brain Tissue Gene Expression Profiles
Set type: tissue
Association: gene-tissue associations by differential expression of gene across tissues
Measurement: gene expression by in situ hybridization

High expression (1624):
CDKN1B, RPTOR, ZNF787, PALM, LIN28A, RCOR2, PPARGC1B, RMND5A, ZNF526, XRCC1, MAZ, PATJ, ZNF775, SULT6B1, MAPKBP1, RRP1B, SEPTIN2, GAB2, NAV2, CCL3L3, GNPDA2, CUL3, IMPDH1, KCNT1, MIER1,
PREX2, C1orf21, SRSF11, PALS2, TMEM179B, SPECC1, G6PD, UGGT2, SHANK3, PHACTR3, CNTN6, SLC7A10, PPFIA1, HK2, PIEZO1, GLI1, SOX15, SMG1, SRRT, ZNF780B, TXLNB, JMJD1C, ERC1, RNF112, LRRK1,
PNMA3, INPP5E, NEURL1, SESTD1, RIMS2, CHERP, TJP2, TREH, STRN3, VPS13B, RMDN3, C20orf173, KMT2A, PI16, SFR1, PRAG1, CEP120, RO60, GAREM2, ITPRIPL2, FGF7, GPR180, HDAC8, GOLPH3, LUZP2,
DYNLT1, HOPX, LHPP, RADIL, TUT4, HERPUD2, KHNYN, AVPR1A, CNNM1, PSPC1, CDK5RAP2, THAP12, INSM2, GDPD1, HIPK2, ZRANB1, TOMM40L, GOLGA7B, MAP3K12, THEM4, DCTN1, PRSS57, RPRD1B, VGLL3, SLC66A2,
NPAS3, PEX13, H2AZ2, PRMT2IP, TBX3, KHSRP, MRPS25, CDC42BPA, DIDO1, TREML1, PCP2, AKT1S1, MLPH, FAM78B, KCTD2, VPS37D, PCBP4, PIK3CA, DUS3L, PLAU, LXN, AFF1, PTPRZ1, MRTFB, SMC3,
VAMP3, POLR3K, MIA3, ALPK2, FOXK2, DIPK2A, CEP76, ELOVL2, MPIG6B, ORAI3, NAT8B, SRI, CHD8, ZNF445, UAP1L1, POGK, MRGPRX4, PCDHAC2, OR1L8, ZNF687, FOXF2, SPRY3, BRPF1, CEP126, EHD2,
SLC35E4, ZFP62, H4C16, HIPK3, CALHM2, COL5A3, THOC7, CEP72, PROK2, RICTOR, SCN2B, COX17, MYORG, PAXBP1, CDH18, TMEM109, LRIG1, PIGK, CD70, MYBPC1, SFXN5, TNC, B3GALNT2, LGI4, TOLLIP,
PPDPF, DGKZ, CRKL, EFHB, KRT76, BOC, PIGS, RAPGEFL1, GALNT13, TRIM29, MTCL1, RDH11, PLA2G2E, NUMA1, ACTL6A, SMOX, RGL3, TMBIM1, SNAPC3, SLC41A3, HSPA12B, PHC2, ARHGAP31, NWD1, MAN2A2,
HES3, ST3GAL2, SLC9A5, ACKR1, PPP6R2, KRABD3, CD207, C1QTNF12, TMEM80, SYTL3, MRPL9, SLC9A3, SEPTIN3, PMM2, HOXD1, POLE4, IGLON5, ELOVL4, MIER3, GSKIP, HEPACAM, B3GNT5, PLP2, ITGA2, CBLL1,
WNT3, KYAT1, FNIP2, CXXC5, TMPRSS11E, PRKG1, MLXIP, LCAT, JUP, NEUROD2, ZDHHC14, MCC, DNM3, PHF3, PAQR6, PDE9A, HTRA3, CELSR1, TMEM135, ARAP1, CASQ2, ACOT2, DOCK11, APH1B, C3orf18,
ZPBP, TRIM10, LGR4, FGD3, TEX2, HBEGF, SLC22A4, INCENP, SRD5A3, BIRC2, IFT140, ARHGAP5, LRRC58, TOB2, DAO, CNR1, ACSBG1, HNRNPLL, NR1I2, CYP4F12, MYOD1, MGAT2, BCAR1, DCUN1D5, HTR1B,
PIK3R3, IFTAP, SLC35C1, MAST1, CABP4, ZNF799, CHN2, GNAQ, PRIMPOL, ARHGAP20, GABPB2, RPS6KB2, CHLSN, LAMTOR3, GSAP, SLC35D1, PPP1R17, MPEG1, FOXP4, ITCH, JRKL, ARHGAP26, DAP, TMEM41A, RBL2,
RELA, PPT2, SYNE1, FAF2, TSPAN11, PTPRM, AGTRAP, GPR63, CNDP2, CDC42EP4, AMT, PRPF38B, FYB1, NTN1, SLC25A18, NEXN, DARS1, PSEN2, ATXN7, CDH22, LRRFIP1, TIMP4, FOXO3, PRSS37, PCDHGA8,
SLC1A6, PKP3, SCRN1, MTSS1, CCNDBP1, SLC7A8, SYNDIG1, TRIL, MEGF10, HYLS1, HCN4, EXOSC1, RAB5IF, TM6SF1, LIN7A, METRN, CALU, PDHX, UBL7, THRAP3, EN2, PCSK6, STAC, OPN3, EXPH5,
GRIK2, UBASH3B, UNK, COL18A1, PWWP2A, PTCHD4, TMEM201, PKD2L2, ZEB1, MGST2, ARHGEF37, TSSK4, SRRM4, SYBU, DPF3, LOC100507656, EXOG, MLLT6, CKAP2L, TMX3, RAB5B, EXOC3L4, ABLIM1, TEX261, MEX3D,
HIF3A, ELAVL3, ETV1, CTHRC1, RGMA, PEPD, PLEKHD1, IGFBP5, PSORS1C2, RIMS1, KLHL31, POLR1B, CDH15, FMOD, SLC25A40, SVIL, GGN, ASRGL1, INPP4A, TMEM47, BDKRB1, QRSL1, DEGS1, FAM107B, RAF1,
NOBOX, MNT, GAL3ST2, RNH1, DGCR2, PDCL, PREX1, TYRP1, TMEM69, CNPPD1, HOMER3, USP6NL, NHERF1, CDCP1, STK17B, PI15, BCL6, FZD1, GIPC2, SCFD1, PTPRR, DVL2, ATP2A3, LRRC20, RGS8,
INTS6, METTL5, MTCH2, LINGO3, PTAR1, WIZ, LALBA, GP6, RPRD2, MMP24, PLPP6, DCK, RNF19B, SEL1L3, EDNRB, KCNA6, PIM1, YTHDC2, TST, ODAM, THSD7A, KMT5A, NKAIN1, DIRAS2, METTL4,
TRPC3, HOXC8, CALHM4, FOSL1, SLC20A2, KITLG, UBN2, THOC2, SNRK, LAMTOR1, RXYLT1, CEP295NL, PDP2, CASR, CCNT2, TIPE2, KPNA6, PHF5A, PSCA, KIF13A, SNRNP200, ATF7IP, UQCR10, GDF10, SMARCC2,
NEUROD1, KIT, GNG13, HPN, CRTAM, PCGF2, PRKAR2A, FAM107A, CNOT4, RFX1, MTUS1, SAXO5, HNRNPL, C9orf50, VWCE, SMARCD2, PIGG, PLPBP, CERK, BICDL1, PAK4, PTPN9, SUZ12, GAL3ST3, SLC7A7,
TMEM64, MSI1, SNED1, CENPN, LMNB2, LRRC63, RPS6KA1, ADAM11, OR3A3, ITGB1BP1, CBLN3, DGKD, ANXA6, DYTN, GRIN2C, PKHD1L1, VAPA, SKI, EBF1, KCNC1, LURAP1, MAX, ITGA6, MPZL1, SLURP1,
MRPL49, KCNK10, ABCG1, VGLL2, KRT27, BTBD3, MYBPC3, CIB1, GRID2, UPF1, GIT2, RAB43, PCDHGA9, RNF43, ARFRP1, CALB2, DUSP5, TFF1, FAAP24, PLXDC1, OR1S1, NCAPD3, CATSPER1, KRT6B, PIGC,
CLDND1, SYT12, KDM5C, P2RX4, PKIB, ARAP2, PCDHGA1, CCDC28B, PLEKHO2, ARRB1, MMP25, COXFA4L2, GTPBP10, TRIOBP, PCDHB8, ALKBH4, PCDHGC3, PLEKHO1, ANK3, PRR9, ASTN2, SON, OPA3, ODF2, KICS2,
CHD7, PSIP1, KATNB1, EXOC6B, EMC7, C18orf32, SLCO5A1, PSD2, SERINC2, MEF2D, PRDM16, LAPTM4B, HORMAD2, SPHKAP, PDE5A, CELF4, UBE2Z, SELENON, UMODL1, GOPC, BRD10, APPL2, OTC, LSMEM1, WASF3,
AKT2, NHSL1, CADM3, SH2B2, TSPAN31, RUNDC3B, ZNF23, BTG1, OPRD1, IER3, HSD11B1, ZNF32, ELOVL6, INTS11, PCDHGA6, IK, RPL7L1, GPR156, ARFGAP1, NFE2L3, GLDC, GPR137C, PHF2, DPP6, AP1AR,
FOXD4, MANBA, VMAC, ABCD3, RHBDL3, CORO2B, PTPN13, ECE1, LRP8, ZIC1, NEK8, KCNIP4, TAF1C, HPCAL1, CD79A, CARD6, ZFAND4, GAPT, EEF1AKMT1, FRS2, ADPRHL1, CA5B, FABP2, TCHHL1, TXNDC15,
PDE1C, ANGPTL6, DTWD2, PROP1, ZFP90, POPDC2, RALY, SLC16A11, FREM1, MIEF1, SIX2, IFNGR2, SLC4A4, DOCK9, IFNK, CRTC1, C20orf141, OR10S1, TCOF1, RAB34, PBX1, MARCHF4, NUMB, IPO5, ZNF496,
SNX17, AIFM3, YIF1B, PHACTR4, WNK2, DIPK1B, PHF8, PCDHGB2, TTLL5, GFY, WNT4, CLN6, GPSM3, TXNL4B, TSPAN15, YPEL2, RAB21, CYB5R2, ZBTB46, RELN, DCAF6, PDE6H, OR7C2, SDR9C7, CAMKK2,
ARHGAP28, NREP, HMGCL, SPSB1, ULK1, USP43, PTPN22, LRCH1, PPM1B, ASPH, NXT2, PCED1A, CFL1, ZNF777, SACK1F, SLC2A8, BTBD1, NTM, DKK4, FBXL3, FGF17, PLA2G2F, DIPK1C, A2M, COL27A1,
DDB2, RLIM, LATS1, SHISA6, CHML, SRL, FCGR1A, CTDSP1, ZCCHC3, ANO6, PRM3, CXCL14, WDR20, ATXN7L1, PRPS1L1, TLNRD1, KCNIP1, VPS26B, GNA13, FAR2, KAT6A, CCNI, KCNN3, ERRFI1, CNBP,
HECTD4, MFSD12, DUSP10, CUEDC1, DNAJC12, OSBPL2, HDDC2, TMC8, GRM4, AIG1, MYO10, COA8, PC, PPP1R16B, SUOX, GBF1, BMF, AUTS2, NFIC, IL16, TPCN1, ZNF296, CCDC71L, BCCIP, SRGAP2,
H1-0, DNAL4, BATF2, CD300A, NCF2, ARHGEF26, TMEM89, GPR37L1, SCNN1B, RAB3D, RPS17, PIGT, RIMS3, DNAJC3, CYTH3, BCAR3, PLCB3, WSCD2, ST8SIA5, MRPL53, UBE2L3, IGF2R, TATDN3, NEK2, ZNF710,
LHX1, PITPNM1, MDK, ITFG2, CNKSR3, PACSIN3, PUM2, MS4A2, ROR2, IFFO1, DPY19L3, MINDY2, ZNF219, BZW2, COMMD2, AGFG2, CYP26B1, GRIA4, SEC61A1, HDAC10, TMEM94, RNF182, CBLN1, TIGD5, HTRA1,
RSL1D1, MYEF2, FAM117A, ACBD5, PPP2R2C, ATP4B, GOLIM4, SH3BGRL, TPST2, NFIA, ZBTB44, PNPLA3, TNRC18, SELENOS, TMEM145, NT5M, CRHR1, BLZF1, TMEM250, DRG2, INHA, CKAP4, PAGR1, TEX38, PORCN,
GPRC5C, AMER3, AMELY, PTPRA, TCF20, CD248, ARHGEF17, IDE, PELP1, RFX4, PARP6, LSM14B, WASF2, C16orf95, C1orf162, CCDC90B, SMAD1, ELF3, BICRA, GPR107, MPP3, DNMT1, PIKFYVE, NECTIN1, ZCCHC24,
CTBP2, TFAP2B, INTS12, FAM167A, MOB4, PAX6, TSACC, OR5AR1, SEC31B, CBFA2T3, ATP1B2, MGAT5, RASAL3, COL5A1, SLC6A1, TMEM132A, TTLL4, HELZ, ALS2, NUFIP2, PLXNB2, GPSM1, PLXDC2, ST8SIA2, CDKN1A,
PTGER1, TMEM45A, PARP1, REN, HOXC12, ZSCAN10, DUSP7, PAPLN, RUSF1, ILDR1, HOXC13, SIL1, ATP13A3, INPP5A, TMEM230, KPNA4, SNX19, DMRTC2, H2AC15, CDT1, INPP5J, GSR, ST6GALNAC4, ZNF346, FAM228B,
CCDC137, SSH2, PDX1, PCCB, ZFPM2, IL17RE, PCDHGA3, CITED2, TUBGCP4, PYCR1, TOPBP1, PCDHGA5, CAPN15, JAGN1, UBE2L6, TMEM71, PTPMT1, HAPSTR1, IGF1R, TFCP2L1, CREG1, SMARCD1, APOL2, MFAP3L, SKIC3,
ZIC2, PFKFB4, TTLL3, DNASE1L3, DVL3, PEX10, GALM, ZNF717, SDHD, ZNF322, INVS, PCDHGA4, SMAD2, CCL13, GPD1, RHOD, CEP85, PCNX4, ADCY1, NRG2, RDH14, SEPTIN1, PAX2, IBSP, ARL6IP6,
HNRNPH1, FAAP20, PRRG2, ZFTRAF1, UNC5C, FBXO24, FAAP100, STAP2, MOCS3, FRRS1L, AATF, ACTL7A, ETV4, CNOT3, MYPOP, FGF8, RHOBTB3, PGAP3, KNDC1, ZBTB7B, SLC6A6, PLCH2, BORCS6, HCN1, NYAP2,
RBM20, SWSAP1, FAM20A, CCDC88A, CLEC16A, GINS1, PTPN2, LOC390937, TESC, AMBRA1, PLA2G7, VIM, LOC728763, GIGYF2, ZNF667, TMEM266, KLF3, FGF6, HEY2, NKAIN4, GRB7, MAB21L4, ARHGAP33, KCNJ8, ZNF567,
WNT7A, ZP1, SNAI2, SHLD1, PHKG1, CDC42EP1, PIGH, SMAD9, CSDC2, CCNK, TP53BP2, FSHR, PSMB9, CACNG7, TRIM54, BMPR1A, ZNF385B, CHPF, LYPD5, RGSL1, USP28, PPIE, POFUT1, SPRR3, DENND10,
CENPE, DEF8, ZBTB22, ICMT, MERTK, TLE2, CAMK2B, MESP2, INPP5B, KLHL9, ZNF319, CSNK1G3, TRIM42, GDF11, CDK1, LHX5, RORA, SLC16A7, IFT20, GPR160, MON1A, FREY1, TAF9B, TMEM253, FMN2,
CACFD1, DUSP9, RASSF3, BCLAF3, AVEN, CABLES1, TPGS1, PSMB2, TMEM42, FOXS1, PLA2G4B, MRPL24, TCF12, TEP1, EPS8L3, INSYN1, NADK, C1orf198, SEMA3A, STRIP2, MNAT1, CD200R1L, HEG1, SAT1, ACR,
FAM124B, ATF5, FTH1, OR56A4, BEAN1, PDE12, RRAD, FAM185A, SLC38A5, RAD9A, NLRP10, HERC3, KNOP1, ZNF142, FUNDC2, SFTPA1, TOM1L1, RBMS1, ZBTB12, ORAI2, MLEC, DOT1L, ZNF48, KY, ARK2N,
QTGAL, HOXA3, JSRP1, COTL1, ANKRD40, RASA3, PPP2R5D, UBA7, OR5I1, RUSC1, TUSC2, GPR142, THEMIS, SP2, DLC1, SEC14L2, MYH10, ZNF266, POLR3GL, PAPPA2, METAP1, RTN4IP1, B4GALT5, NUP62, SCNM1,
SH3RF2, CHMP2B, CCL11, ZAR1, AQP4, CLCA4, COX18, VSX2, PPM1D, MKRN3, TMEM132D, PCYOX1L, NAB2, PPTC7, SLC12A3, SVEP1, PRX, PAN2, HEATR5A, SPATA31G1, RNASE11, OAS3, SIAH1, BMS1, FCN1,
RNF20, GFOD1, CIRSR, GRAMD2B, FZD7, CYP20A1, WHRN, B3GALT4, DCDC1, TBC1D22B, ZSWIM9, TTC4, ZMAT3, BRF1, FOXK1, MSANTD1, DNALI1, COL4A6, PRSS22, POU2F1, NCOR1, AMPD1, PIK3CB, PLA2G5, HSPA14,
PCDHGA2, KCNK13, RIIAD1, ACAD11, PPP1R14B, WDR17, RHOU, PRDX6, FKBP11, TMF1, PCDHAC1, TBX4, RAB20, TNFRSF1A, ZHX3, LDAH, LY75, PATL1, SHPRH, UBALD1, RNF181, LATS2, CAND2, SYNE2, TCHP,
UPK2, CLMN, ITGA3, ZFC3H1, TESK1, DFFB, IREB2, FURIN, TUBB3, LOC101928761, PCDHGB7, ZIC4, H3C15, TATDN2, SMC1A, YIPF3, ZNF688, COQ4, GATC, DBNDD2, NPR1, GLCE, PPP4R4, ARID4B, STEAP2,
ZBTB33, ZNF865, TSPAN9, WWP1, LYRM1, LIPG, TBKBP1, GNAO1, SYVN1, TAFA3, VPS36, COPB2, PYROXD2, SUN1, DACH1, SIK2, ROMO1, ZNF583, FRMPD4, NBR1, ROCK1, IFT57, FCHSD1, SLC12A8, OR4D5,
DNAI2, LY6D, RBM41, SCMH1, DHDH, EXTL2, ALOX5AP, HTR5A, ZFP36L2, HAGH, EML5, FNBP1, SCYL2, DTX1, TMEM39A, LRR1, ATN1, MAGEA10, MS4A1, TRIM3, LIPN, ART1, HUNK, HOXB8, CIC,
MGA, ERICH6, ZMIZ1, TIE1, SLC1A3, TSSK2, RAD50, SMARCAD1, C21orf91, CDK16, CEP57, DNAJC5B, PHACTR2, ZBTB14, ARL4C, NTN3, GPRC6A, MPV17L2, SOBP, HS3ST1, ANKRD60, SHPK, PFKM, ZBTB39, TMEM204,
GID4, EDEM3, CRAMP1, TMEM37, MDGA2, FBXO43, RTEL1, ZNF467, SLC12A4, GM2A, C1orf56, YDJC, LIMS2, MITF, EML1, CA7, GRM1, MEOX1, C1orf146, PCDHGB3, LFNG, KCTD12, GLT1D1, VGLL1, KRT35,
NOG, CCND1, DDIT3, SAMD14, TFIP11, TRIM16, RNASE12, CSTB, PRR29, BSX, GTF2H2, CHMP6, TCF19, COMMD7, MEAF6, KCNK4, RASA4, SCHIP1, SLC25A46, VPS33A, TERF2, DGUOK, SMIM1, NT5C1A, RB1,
PXYLP1, C2orf80, NFATC2, ARHGDIB, ITIH4, ANKRD53, INTU, RAB40B, FGFR4, NCBP2, GPC6, GLIPR1L2, YBX2, GPATCH2, HOXB9, CA4, KANK2, TOMM22, RPSA, VN1R4, GFM2, NAAA, CHGB, STXBP5L, GRK4,
TPRKB, CORO1B, B3GNT2, HCN3, SIN3A, SNAP29, KCTD18, PIN4, RYR1, ATL2, ADAMTS4, PCDHGB1, ZNF175, FADS6, TLE3, GRID2IP, TMEM74, GRB2, MST1R, ZNF35, ELMOD3, MREG, ATR, C12orf42, HCFC1R1,
KCND3, ZBTB45, CACNB4, ZNF3, MTM1, C19orf38, WBP2NL, IER3IP1, HTR4, SHC4, PDXK, CCDC92, PIK3IP1, CNNM4, KCNK18, VASN, TCF4, GALNT7, KDM3B, TDO2, CYP27A1, ERG, MLLT1, CCAR1, TRAF4,
KCNJ9, LOC101929469, MTSS2, FOXO4, TMT1A, SERPINB9, SRGAP1, THAP2, MRPS15, ANKDD1B, BPIFC, LYPD4, MIDN, PAX3, POU4F2, ZNF235, HEATR3, PCDHA2, ZNF385A, IFNGR1, RABEP1, ID2, GIP, DBP, RNASEH1,
CDIN1, RAMP2, EMILIN1, SPOP, SGPL1, TFAP2E, KCNG4, ROBO3, AASDH, ADAD2, CASP9, C14orf93, KIAA0513, FABP6, DPYSL4, CXorf66, ECM2, GLG1, MKNK2, INSM1, PAK2, GAREM1, ODR4, BAG4, PRSS35,
SRPRB, PTPRC, CALHM6, PITPNM3, TMEM108, KCNK15, SAP130, PCDHGA10, TBCCD1, ZNF516, SLC25A19, UBE2D3, BRD2, DDX59, SLC1A7, FOXA2, RPP25L, VSIG10, SALL2, ZNF846, HIF1AN, NFIX, TCF15, PMEL, TBPL2,
TLCD3B, STK36, ZNF646, TNFRSF13B, PCDHGA7, APOB, WNT6, C9orf85, NR1D1, NALF1, ETNPPL, TMEM185A, OTUD4, XYLB, LRRIQ4, ID4, PLCB4, NAIF1, GCFC2, MTHFD1, ZDHHC24, PADI2, CPNE8, NFYA, MYL1,
DIP2B, SLC26A4, CYP24A1, COQ3, LMX1A, SNX24, ARHGAP12, EVA1C, ZBTB6, TINF2, PIWIL4, RCAN3, PGBD5, TEX44, MICB, CCDC89, FAM234A, LY86, KIAA0232, GSPT1, GMEB2, TM2D2, LCN6, MMS19, MAP4K4,
TICAM2, PNPLA5, NUP153, ITGAD, ZNF521, TBC1D4, PLK5, AGAP2, TMEM116, UBE2G1, C10orf71, CDX4, KMT2C, TUFM, ZIC5, QRICH1, SLC30A2, POLM, PLA2G4E, GAS7, TMEM178A, ZFP36L1, DPP3, FKBP5, ITK,
METTL2A, SH2B1, VPS9D1, PCDHGB6, HBP1, ETV2, TMEM243, RBFA, CNIH2, POLR3G, MSN, CLDN12, PTPN4, KCTD17, SPATA4, CLEC6A, ZFYVE26, ZNF800, CIZ1, HEYL, ALKBH5, PRCC, ACOT9, MAST4

Low expression (16):
WDR47, PGM2, TSLIG3C, ARPC1B, CCDC28A, DRC3, MC4R, PNOC, SNAPC1, EPHB6, BCL2L2, UGT1A3, EPB41L4A, NECAB2, ALPK1, SWI5

Gene set: Declive (VI), granular layer
